Curated gene-disease associations, DisGeNET
Organism: Homo sapiens

IMMUNODEFICIENCY 53: RELB
IMMUNODEFICIENCY 55: GINS1
IMMUNODEFICIENCY 56: IL21R
IMMUNODEFICIENCY 57: RIPK1
IMMUNODEFICIENCY 58: CARMIL2
IMMUNODEFICIENCY 8: CORO1A
IMMUNODEFICIENCY, COMMON VARIABLE, 1: ICOS
IMMUNODEFICIENCY, COMMON VARIABLE, 10: NFKB2
IMMUNODEFICIENCY, COMMON VARIABLE, 11: IL21
IMMUNODEFICIENCY, COMMON VARIABLE, 12: NFKB1
IMMUNODEFICIENCY, COMMON VARIABLE, 13: IKZF1
IMMUNODEFICIENCY, COMMON VARIABLE, 14: IRF2BP2
IMMUNODEFICIENCY, COMMON VARIABLE, 2: TNFRSF13B
IMMUNODEFICIENCY, COMMON VARIABLE, 4: TNFRSF13C
IMMUNODEFICIENCY, COMMON VARIABLE, 5: MS4A1
IMMUNODEFICIENCY, COMMON VARIABLE, 6: CD81
IMMUNODEFICIENCY, COMMON VARIABLE, 7: CR2
IMMUNODEFICIENCY, COMMON VARIABLE, 8, WITH AUTOIMMUNITY: LRBA
IMMUNODEFICIENCY, DEVELOPMENTAL DELAY, AND HYPOHOMOCYSTEINEMIA: NFE2L2
IMMUNODEFICIENCY-CENTROMERIC INSTABILITY-FACIAL ANOMALIES SYNDROME 1: DNMT3B
IMMUNODEFICIENCY-CENTROMERIC INSTABILITY-FACIAL ANOMALIES SYNDROME 2: ZBTB24
IMMUNODEFICIENCY-CENTROMERIC INSTABILITY-FACIAL ANOMALIES SYNDROME 3: CDCA7
IMMUNODEFICIENCY-CENTROMERIC INSTABILITY-FACIAL ANOMALIES SYNDROME 4: HELLS
IMMUNOSKELETAL DYSPLASIA WITH NEURODEVELOPMENTAL ABNORMALITIES: EXTL3
INCLUSION BODY MYOPATHY 3, AUTOSOMAL DOMINANT: MYH2
INCLUSION BODY MYOPATHY WITH EARLY-ONSET PAGET DISEASE AND FRONTOTEMPORAL DEMENTIA: VCP, HNRNPA1, HNRNPA2B1
INCLUSION BODY MYOPATHY WITH EARLY-ONSET PAGET DISEASE WITH OR WITHOUT FRONTOTEMPORAL DEMENTIA 2: HNRNPA2B1
INCLUSION BODY MYOPATHY WITH EARLY-ONSET PAGET DISEASE WITH OR WITHOUT FRONTOTEMPORAL DEMENTIA 3: HNRNPA1
INCREASED RESPONSIVENESS TO GROWTH HORMONE: GHR
INFANTILE CEREBELLAR-RETINAL DEGENERATION: ACO2
INFANTILE LIVER FAILURE SYNDROME 1: LARS1
INFANTILE LIVER FAILURE SYNDROME 2: NBAS
INFECTIONS, RECURRENT, WITH ENCEPHALOPATHY, HEPATIC DYSFUNCTION, AND CARDIOVASCULAR MALFORMATIONS: FADD
INFLAMMATORY BOWEL DISEASE 25, AUTOSOMAL RECESSIVE: IL10RB
INFLAMMATORY BOWEL DISEASE 28, AUTOSOMAL RECESSIVE: IL10RA
INFLAMMATORY BOWEL DISEASE 29: INAVA
INFLAMMATORY BOWEL DISEASE, IMMUNODEFICIENCY, AND ENCEPHALOPATHY: TGFB1
INFLAMMATORY SKIN AND BOWEL DISEASE, NEONATAL, 1: ADAM17
INFLAMMATORY SKIN AND BOWEL DISEASE, NEONATAL, 2: EGFR
INSULIN RESISTANCE, SEVERE, DIGENIC: PPARG, PPP1R3A
